ATF3 (activating transcription factor 3) (part 3 of 5)
Homo sapiens, TFLink, small- and large-scale evidence

Targets, continued:
IREB2, IRF1, IRF2, IRF2BP1, IRF2BP2, IRF2BPL, IRF3, IRF5, IRF6, IRF7, IRF9, IRGM, IRGQ, IRS1, IRS2, IRS4, IRX3, IRX4, IRX5, ISCA1, ISCA2, ISCU, ISG15, ISG20, ISG20L2,
ISL1, ISL2, ISLR, ISLR2, ISM1, ISOC1, ISOC2, IST1, ISX, ISY1, ISYNA1, ITCH, ITFG1, ITFG2, ITGA1, ITGA11, ITGA2, ITGA2B, ITGA3, ITGA4, ITGA5, ITGA6, ITGA7, ITGA9, ITGAE,
ITGAL, ITGAM, ITGAV, ITGAX, ITGB1, ITGB1BP1, ITGB2, ITGB3, ITGB3BP, ITGB4, ITGB5, ITGB7, ITGB8, ITGBL1, ITIH1, ITIH3, ITIH4, ITK, ITLN2, ITM2B, ITM2C, ITPK1, ITPKB, ITPKC, ITPR1,
ITPR2, ITPR3, ITPRID2, ITPRIP, ITPRIPL1, ITPRIPL2, ITSN1, ITSN2, IVD, IVL, IVNS1ABP, IWS1, IYD, IZUMO1, IZUMO1R, IZUMO2, IZUMO4, JADE1, JADE2, JADE3, JAG1, JAG2, JAGN1, JAK1, JAK2,
JAK3, JAKMIP1, JAKMIP2, JAKMIP3, JAM3, JAML, JARID2, JAZF1, JCAD, JDP2, JKAMP, JMJD1C, JMJD4, JMJD6, JMJD7, JMJD8, JMY, JOSD1, JOSD2, JPH1, JPH2, JPT1, JPT2, JRK, JRKL,
JSRP1, JTB, JUN, JUNB, JUND, JUP, KALRN, KANK1, KANK2, KANK3, KANSL1, KANSL1L, KANSL2, KANSL3, KANTR, KARS1, KAT14, KAT2A, KAT2B, KAT5, KAT6A, KAT6B, KAT7, KAT8, KATNA1,
KATNAL1, KATNAL2, KATNB1, KATNBL1, KATNIP, KAZALD1, KAZN, KBTBD12, KBTBD13, KBTBD2, KBTBD3, KBTBD4, KBTBD6, KBTBD7, KBTBD8, KCMF1, KCNA1, KCNA2, KCNA5, KCNA6, KCNA7, KCNAB1, KCNAB2, KCNAB3, KCNB1,
KCNC2, KCNC3, KCNC4, KCND2, KCNE1, KCNE2, KCNF1, KCNG3, KCNH1, KCNH3, KCNH4, KCNIP2, KCNIP4, KCNJ11, KCNJ12, KCNJ15, KCNJ16, KCNJ2, KCNJ3, KCNJ6, KCNJ8, KCNK1, KCNK13, KCNK16, KCNK2,
KCNK5, KCNK6, KCNK7, KCNMA1, KCNMB3, KCNMB4, KCNN2, KCNN3, KCNN4, KCNQ1, KCNQ2, KCNQ3, KCNQ4, KCNS3, KCNT1, KCNT2, KCP, KCTD10, KCTD11, KCTD13, KCTD14, KCTD15, KCTD16, KCTD17, KCTD18,
KCTD2, KCTD20, KCTD21, KCTD3, KCTD4, KCTD5, KCTD6, KCTD7, KCTD9, KDELR1, KDELR2, KDELR3, KDF1, KDM1A, KDM1B, KDM2A, KDM2B, KDM3A, KDM3B, KDM4A, KDM4B, KDM4C, KDM4D, KDM5A, KDM5B,
KDM5C, KDM6A, KDM6B, KDM7A, KDM8, KDSR, KEAP1, KEL, KHDC1, KHDC3L, KHDC4, KHDRBS1, KHDRBS3, KHK, KHNYN, KHSRP, KIAA0040, KIAA0232, KIAA0319, KIAA0319L, KIAA0513, KIAA0586, KIAA0753, KIAA0825, KIAA0930,
KIAA1143, KIAA1191, KIAA1217, KIAA1328, KIAA1549, KIAA1549L, KIAA1586, KIAA1614, KIAA1671, KIAA1755, KIAA1958, KIAA2012, KIAA2013, KICS2, KIDINS220, KIF11, KIF12, KIF13A, KIF13B, KIF14, KIF15, KIF16B, KIF17, KIF18A, KIF18B,
KIF1A, KIF1B, KIF1C, KIF20A, KIF20B, KIF21A, KIF21B, KIF22, KIF23, KIF24, KIF25, KIF26A, KIF26B, KIF27, KIF2A, KIF2B, KIF2C, KIF3A, KIF3B, KIF3C, KIF4A, KIF5A, KIF5B, KIF5C, KIF6,
KIF7, KIF9, KIFAP3, KIFBP, KIFC1, KIFC2, KIFC3, KIN, KIRREL3, KITLG, KIZ, KLB, KLC1, KLC2, KLC3, KLC4, KLF10, KLF11, KLF13, KLF14, KLF15, KLF16, KLF2, KLF3, KLF4,
KLF5, KLF6, KLF7, KLHDC1, KLHDC10, KLHDC2, KLHDC3, KLHDC4, KLHDC7A, KLHDC8B, KLHDC9, KLHL11, KLHL12, KLHL13, KLHL17, KLHL18, KLHL2, KLHL20, KLHL21, KLHL22, KLHL23, KLHL24, KLHL26, KLHL27, KLHL28,
KLHL32, KLHL35, KLHL36, KLHL4, KLHL40, KLHL41, KLHL42, KLHL5, KLHL7, KLHL8, KLHL9, KLK10, KLK11, KLK13, KLK15, KLK2, KLK4, KLK6, KLK7, KLK8, KLK9, KLLN, KLRC2, KLRC4, KLRC4-KLRK1,
KLRD1, KLRG1, KLRK1, KMO, KMT2A, KMT2B, KMT2C, KMT2D, KMT2E, KMT5A, KMT5B, KMT5C, KNG1, KNL1, KNOP1, KNSTRN, KNTC1, KPNA1, KPNA2, KPNA3, KPNA4, KPNA5, KPNA6, KPNA7, KPNB1,
KPTN, KRABD1, KRABD2, KRABD3, KRABD4, KRABD5, KRAS, KRCC1, KREMEN1, KREMEN2, KRI1, KRR1, KRT10, KRT10-AS1, KRT15, KRT16, KRT17, KRT18, KRT19, KRT222, KRT23, KRT28, KRT34, KRT5, KRT6A,
KRT6C, KRT7, KRT72, KRT78, KRT79, KRT8, KRT80, KRT86, KRTAP10-4, KRTAP12-3, KRTAP19-5, KRTAP2-3, KRTAP2-4, KRTAP4-2, KRTAP4-6, KRTAP4-7, KRTAP4-9, KRTAP5-10, KRTAP5-3, KRTAP5-5, KRTAP5-7, KRTCAP2, KRTCAP3, KRTDAP, KSR1,
KSR2, KTI12, KTN1, KXD1, KYAT1, KYAT3, KYNU, L1CAM, L2HGDH, L3HYPDH, L3MBTL1, L3MBTL2, L3MBTL3, LACC1, LACTB, LACTB2, LAD1, LAGE3, LAIR1, LAMA1, LAMA2, LAMA3, LAMA4, LAMA5, LAMB1,
LAMB2, LAMB3, LAMB4, LAMC1, LAMC2, LAMC3, LAMP1, LAMP2, LAMP3, LAMTOR1, LAMTOR2, LAMTOR3, LAMTOR4, LAMTOR5, LANCL1, LANCL2, LAP3, LAPTM4A, LAPTM4B, LARGE1, LARGE2, LARP1, LARP1B, LARP4, LARP4B,
LARP6, LARP7, LARS1, LARS2, LAS1L, LASP1, LASP1NB, LAT2, LATS1, LATS2, LAX1, LAYN, LBH, LBHD1, LBP, LBR, LBX2, LCA5, LCA5L, LCE1A, LCE1E, LCE3A, LCK, LCLAT1, LCMT1,
LCN12, LCN15, LCN6, LCN8, LCOR, LCORL, LCP1, LCTL, LDAF1, LDAH, LDB1, LDB2, LDB3, LDHA, LDHAL6B, LDHB, LDHC, LDHD, LDLR, LDLRAD3, LDLRAD4, LDLRAP1, LDOC1, LEAP2, LECT2,
LEF1, LEFTY1, LEFTY2, LEKR1, LEMD1, LEMD2, LEMD3, LENEP, LENG1, LENG8, LEO1, LEPR, LEPROT, LEPROTL1, LETM1, LETM2, LETMD1, LFNG, LGALS1, LGALS12, LGALS3BP, LGALS4, LGALS8, LGALSL, LGI1,
LGI3, LGI4, LGMN, LGR4, LGR5, LGSN, LHB, LHFPL2, LHFPL3, LHFPL5, LHFPL6, LHPP, LHX1, LHX2, LHX3, LHX4, LHX6, LHX9, LIAS, LIAT1, LIF, LIFR, LIG1, LIG3, LIG4,
LILRA1, LILRA2, LILRA4, LILRB4, LIMA1, LIMCH1, LIMD1, LIME1, LIMK1, LIMK2, LIMS1, LIMS2, LIN28A, LIN28B, LIN37, LIN52, LIN54, LIN7A, LIN7B, LIN7C, LIN9, LINC02898, LINC03040, LINC03041, LINGO1,
LINS1, LIPA, LIPC, LIPE, LIPG, LIPH, LIPT1, LIPT2, LITAF, LIX1L, LLGL1, LLGL2, LLPH, LMAN1, LMAN1L, LMAN2, LMAN2L, LMBR1, LMBR1L, LMBRD1, LMBRD2, LMCD1, LMF1, LMF2, LMLN,
LMNA, LMNB1, LMNB2, LMNTD1, LMNTD2, LMO1, LMO2, LMO4, LMO7, LMTK2, LMTK3, LMX1A, LMX1B, LNP1, LNPEP, LNPK, LNX1, LNX2, LOC100505841, LOC102723971, LOC102724159, LOC102724594, LOC112694756, LOC400499, LOC402624,
LOC730098, LONP1, LONP2, LONRF1, LONRF3, LOX, LOXHD1, LOXL1, LOXL3, LOXL4, LPAR1, LPAR2, LPAR3, LPAR5, LPAR6, LPCAT1, LPCAT2, LPCAT3, LPCAT4, LPGAT1, LPIN1, LPIN2, LPIN3, LPO, LPP,
LPXN, LRAT, LRATD1, LRATD2, LRBA, LRCH1, LRCH3, LRCH4, LRFN2, LRFN3, LRFN4, LRFN5, LRG1, LRIF1, LRIG1, LRIG2, LRIG3, LRIT3, LRMDA, LRP1, LRP10, LRP11, LRP12, LRP1B, LRP2,
LRP2BP, LRP3, LRP4, LRP5, LRP5L, LRP6, LRP8, LRPAP1, LRPPRC, LRR1, LRRC1, LRRC10B, LRRC14, LRRC15, LRRC2, LRRC20, LRRC23, LRRC24, LRRC25, LRRC27, LRRC28, LRRC31, LRRC32, LRRC34, LRRC37A3,
LRRC37B, LRRC4, LRRC40, LRRC41, LRRC42, LRRC43, LRRC45, LRRC46, LRRC47, LRRC49, LRRC4C, LRRC53, LRRC56, LRRC57, LRRC58, LRRC59, LRRC61, LRRC63, LRRC7, LRRC71, LRRC74B, LRRC75A, LRRC75B, LRRC8A, LRRC8B,
LRRC8C, LRRC8D, LRRC8E, LRRC9, LRRCC1, LRRD1, LRRFIP1, LRRFIP2, LRRIQ3, LRRK1, LRRK2, LRRN1, LRRN2, LRRN4, LRRTM2, LRRTM3, LRSAM1, LRTOMT, LRWD1, LSAMP, LSG1, LSM1, LSM10, LSM11, LSM12,
LSM14A, LSM14B, LSM2, LSM3, LSM4, LSM5, LSM6, LSM7, LSM8, LSMEM1, LSP1, LSR, LSS, LST1, LTA, LTA4H, LTAP1, LTB4R, LTB4R2, LTBP1, LTBP2, LTBP3, LTBP4, LTBR, LTF,
LTK, LTN1, LTO1, LTV1, LUC7L, LUC7L2, LUC7L3, LUM, LURAP1, LURAP1L, LUZP1, LUZP2, LXN, LY6D, LY6E, LY6K, LY75, LY96, LYAR, LYG2, LYL1, LYN, LYNX1, LYPD1, LYPD3,
LYPD5, LYPD6, LYPLA1, LYPLA2, LYPLAL1, LYRM1, LYRM2, LYRM4, LYRM7, LYRM9, LYSET, LYSMD1, LYSMD2, LYSMD3, LYSMD4, LYST, LYVE1, LYZL6, LZIC, LZTFL1, LZTR1, LZTS2, LZTS3, M1AP, M6PR,
MAB21L2, MAB21L3, MAB21L4, MACC1, MACF1, MACIR, MACO1, MACROD1, MACROD2, MACROH2A1, MACROH2A2, MAD1L1, MAD2L1, MAD2L1BP, MAD2L2, MADCAM1, MADD, MAEA, MAEL, MAF, MAF1, MAFA, MAFB, MAFF, MAFG,
MAFK, MAG, MAGEA11, MAGEA12, MAGEB2, MAGED1, MAGEF1, MAGEH1, MAGI1, MAGI2, MAGI3, MAGIX, MAGOH, MAGOHB, MAGT1, MAIP1, MAJIN, MAK16, MAL2, MALL, MALRD1, MALSU1, MALT1, MAMDC4, MAML1,
MAML2, MAML3, MAMLD1, MAMSTR, MAN1A1, MAN1A2, MAN1B1, MAN1C1, MAN2A2, MAN2B1, MAN2B2, MAN2C1, MANBA, MANBAL, MANEA, MANEAL, MANF, MANSC1, MANSC4, MAOA, MAP1A, MAP1B, MAP1LC3A, MAP1LC3B, MAP1LC3B2,
MAP1S, MAP2, MAP2K1, MAP2K2, MAP2K3, MAP2K4, MAP2K5, MAP2K6, MAP2K7, MAP3K1, MAP3K10, MAP3K11, MAP3K12, MAP3K13, MAP3K14, MAP3K2, MAP3K20, MAP3K21, MAP3K3, MAP3K4, MAP3K5, MAP3K6, MAP3K7, MAP3K7CL, MAP3K8,
MAP3K9, MAP4, MAP4K1, MAP4K2, MAP4K3, MAP4K4, MAP4K5, MAP6D1, MAP7D1, MAP7D3, MAP9, MAPDA, MAPK1, MAPK10, MAPK12, MAPK13, MAPK14, MAPK1IP1L, MAPK3, MAPK4, MAPK6, MAPK7, MAPK8, MAPK8IP1, MAPK8IP2,
MAPK8IP3, MAPK9, MAPKAP1, MAPKAPK2, MAPKAPK3, MAPKAPK5, MAPKBP1, MAPRE1, MAPRE2, MAPRE3, MAPT, MARCHF1, MARCHF10, MARCHF11, MARCHF2, MARCHF3, MARCHF4, MARCHF5, MARCHF6, MARCHF7, MARCHF8, MARCHF9, MARCKS, MARCKSL1, MARF1,
MARK1, MARK2, MARK3, MARK4, MARS1, MARS2, MARVELD1, MARVELD2, MARVELD3, MASP1, MASP2, MAST1, MAST2, MAST3, MAST4, MASTL, MAT1A, MAT2A, MAT2B, MATCAP1, MATCAP2, MATK, MATN1, MATN2, MATN3,
MATR3, MAU2, MAVS, MAX, MAZ, MB, MB21D2, MBD1, MBD2, MBD3, MBD3L1, MBD4, MBD5, MBD6, MBIP, MBL2, MBLAC1, MBLAC2, MBNL1, MBNL2, MBNL3, MBOAT1, MBOAT2, MBOAT4, MBOAT7,
MBP, MBTD1, MBTPS1, MBTPS2, MC1R, MC4R, MC5R, MCAM, MCAT, MCC, MCCC1, MCCC2, MCEE, MCF2L, MCF2L2, MCFD2, MCHR1, MCIDAS, MCL1, MCM10, MCM2, MCM3, MCM3AP, MCM4, MCM5,
MCM6, MCM7, MCM8, MCM9, MCMBP, MCMDC2, MCOLN1, MCOLN2, MCOLN3, MCPH1, MCRIP1, MCRIP2, MCRS1, MCTP1, MCTP2, MCTS1, MCU, MCUB, MDC1, MDFI, MDFIC, MDGA1, MDGA2, MDH1, MDH1B,
MDH2, MDK, MDM2, MDM4, MDN1, MDP1, MDS2, ME1, ME2, ME3, MEA1, MEAF6, MEAK7, MECOM, MECP2, MECR, MED1, MED10, MED11, MED12, MED12L, MED13, MED13L, MED14, MED15,
MED16, MED17, MED18, MED19, MED20, MED21, MED22, MED23, MED24, MED25, MED26, MED27, MED28, MED29, MED30, MED31, MED4, MED6, MED7, MED8, MED9, MEDAG, MEF2A, MEF2B, MEF2C,
MEF2D, MEGF10, MEGF11, MEGF6, MEGF8, MEGF9, MEIG1, MEIKIN, MEIOB, MEIOC, MEIOSIN, MEIS1, MEIS2, MEIS3, MELK, MELTF, MEMO1, MEN1, MEOX2, MEPCE, MEPE, MERTK, MESD, MESP1, MEST,
MET, METAP1, METAP1D, METAP2, METRN, METRNL, METTL1, METTL13, METTL14, METTL15, METTL16, METTL17, METTL18, METTL21A, METTL22, METTL23, METTL25, METTL25B, METTL26, METTL27, METTL2A, METTL2B, METTL3, METTL4, METTL5,
METTL6, METTL8, METTL9, MEX3A, MEX3B, MEX3C, MEX3D, MFAP1, MFAP2, MFAP3, MFAP3L, MFAP4, MFAP5, MFF, MFGE8, MFHAS1, MFN1, MFN2, MFNG, MFSD1, MFSD11, MFSD12, MFSD2A, MFSD2B, MFSD6,
MFSD8, MGA, MGAT1, MGAT2, MGAT4A, MGAT4B, MGAT4C, MGAT5, MGAT5B, MGLL, MGME1, MGRN1, MGST1, MGST2, MGST3, MIA2, MIA3, MIB1, MIB2, MICAL2, MICAL3, MICALL1, MICALL2, MICB, MICOS10,
MICOS10-NBL1, MICOS13, MICU1, MICU2, MICU3, MID1, MID1IP1, MID2, MIDEAS, MIDN, MIEF1, MIEF2, MIEN1, MIER1, MIER2, MIER3, MIF, MIF4GD, MIGA1, MIGA2, MIIP, MILR1, MIMS1, MIMS2, MINDY1,
MINDY2, MINDY3, MINDY4, MINK1, MINPP1, MIOS, MIOX, MIP, MIPEP, MIPOL1, MIR1915HG, MIR9-1HG, MIS12, MIS18A, MIS18BP1, MISFA, MISO1, MISP, MISP3, MITD1, MITF, MIX23, MKI67, MKKS, MKLN1,
MKNK1, MKNK2, MKRN1, MKRN2, MKRN2OS, MKRN3, MKS1, MKX, MLC1, MLEC, MLF1, MLF2, MLH1, MLH3, MLIP, MLKL, MLLT1, MLLT10, MLLT11, MLLT6, MLPH, MLST8, MLX, MLXIP, MLXIPL,
MLYCD, MMAB, MMACHC, MMADHC, MMD, MME, MMGT1, MMP1, MMP10, MMP11, MMP12, MMP13, MMP15, MMP16, MMP19, MMP2, MMP24, MMP24OS, MMP25, MMP28, MMP3, MMP7, MMRN2, MMS19, MMS22L,
MMUT, MN1, MNAT1, MND1, MNMIP1, MNT, MNX1, MOAP1, MOB1A, MOB1B, MOB2, MOB3A, MOB3B, MOB3C, MOB4, MOCOS, MOCS1, MOCS2, MOCS3, MOGAT1, MOGS, MOK, MON1A, MON1B, MON2,
MORC2, MORC3, MORC4, MORF4L1, MORF4L2, MORN1, MORN2, MORN3, MORN4, MORN5, MOSMO, MOSPD1, MOSPD2, MOSPD3, MOV10L1, MPC1, MPC2, MPDU1, MPDZ, MPG, MPHOSPH10, MPHOSPH6, MPHOSPH8, MPHOSPH9, MPI,
MPIG6B, MPLKIP, MPND, MPP1, MPP3, MPPE1, MPRIP, MPST, MPV17, MPV17L2, MPZ, MPZL1, MPZL2, MPZL3, MRAS, MRC2, MRE11, MREG, MRFAP1, MRFAP1L1, MRGPRF, MRGPRX4, MRM1, MRM2, MRM3,
MRNIP, MRO, MROH1, MROH6, MROH8, MRPL1, MRPL10, MRPL11, MRPL12, MRPL13, MRPL14, MRPL15, MRPL16, MRPL17, MRPL18, MRPL19, MRPL2, MRPL20, MRPL21, MRPL22, MRPL24, MRPL27, MRPL28, MRPL3, MRPL30,
MRPL32, MRPL33, MRPL34, MRPL35, MRPL36, MRPL37, MRPL38, MRPL39, MRPL4, MRPL40, MRPL41, MRPL42, MRPL43, MRPL44, MRPL45, MRPL46, MRPL47, MRPL48, MRPL49, MRPL50, MRPL51, MRPL52, MRPL53, MRPL54, MRPL55,
MRPL57, MRPL58, MRPL9, MRPS10, MRPS11, MRPS12, MRPS14, MRPS15, MRPS16, MRPS17, MRPS18A, MRPS18B, MRPS18C, MRPS2, MRPS21, MRPS22, MRPS23, MRPS24, MRPS25, MRPS26, MRPS27, MRPS28, MRPS30, MRPS31, MRPS33,
MRPS34, MRPS35, MRPS5, MRPS6, MRPS7, MRPS9, MRRF, MRS2, MRTFA, MRTFB, MRTO4, MS4A13, MS4A3, MS4A5, MS4A6E, MSANTD2, MSANTD3, MSANTD4, MSC, MSGN1, MSH2, MSH3, MSH5, MSH6, MSI2,
MSL1, MSL2, MSL3, MSLN, MSLNL, MSMB, MSMO1, MSMP, MSN, MSRA, MSRB1, MSRB2, MSRB3, MST1, MSTO1, MSX1, MSX2, MT-CO1, MT-ND1, MT-ND2, MT-ND3, MT-ND4, MT-ND4L, MT-ND6, MT1A,
MT1E, MT1F, MT1H, MT1X, MT2A, MT4, MTA1, MTA2, MTA3, MTAP, MTARC1, MTARC2, MTBP, MTCH1, MTCH2, MTCL1, MTCL2, MTCL3, MTCP1, MTDH, MTERF1, MTERF2, MTERF3, MTERF4, MTF1,
MTF2, MTFMT, MTFP1, MTFR1, MTFR1L, MTFR2, MTG1, MTG2, MTHFD1, MTHFD1L, MTHFD2, MTHFD2L, MTHFR, MTHFS, MTHFSD, MTIF2, MTIF3, MTLN, MTM1, MTMR10, MTMR11, MTMR12, MTMR14, MTMR2, MTMR4,
MTMR9, MTNAP1, MTO1, MTOR, MTPAP, MTPN, MTR, MTRES1, MTREX, MTRF1L, MTRFR, MTRNR2L1, MTRNR2L3, MTRNR2L4, MTRNR2L8, MTRR, MTSS1, MTSS2, MTTP, MTURN, MTUS1, MTUS2, MTX1, MTX2, MTX3,
MUC1, MUC2, MUC3A, MUC4, MUC5B, MUCL1, MUCL3, MUL1, MUS81, MUTYH, MVB12A, MVB12B, MVD, MVK, MVP, MX1, MXD1, MXD3, MXD4, MXI1, MXRA7, MXRA8, MYADM, MYB, MYBBP1A,
MYBL1, MYBL2, MYBPC1, MYBPC2, MYBPH, MYBPHL, MYC, MYCBP, MYCBP2, MYCBPAP, MYCL, MYCT1, MYD88, MYDGF, MYEF2, MYEOV, MYG1, MYH10, MYH11, MYH14, MYH7B, MYH9, MYL11, MYL12A, MYL12B,
MYL2, MYL3, MYL5, MYL6, MYL6B, MYL9, MYLIP, MYLK, MYMK, MYNN, MYO10, MYO15A, MYO15B, MYO18A, MYO18B, MYO19, MYO1A, MYO1B, MYO1C, MYO1D, MYO1E, MYO1F, MYO1H, MYO3B, MYO5A,
MYO5B, MYO5C, MYO6, MYO7A, MYO7B, MYO9A, MYO9B, MYOC, MYOCD, MYOF, MYOG, MYOM1, MYOM2, MYOM3, MYORG, MYPN, MYPOP, MYRF, MYSM1, MYT1, MYZAP, MZB1, MZF1, MZT1, MZT2A,
MZT2B, N4BP1, N4BP2, N4BP2L1, N4BP2L2, N4BP3, NAA10, NAA15, NAA16, NAA20, NAA25, NAA30, NAA35, NAA38, NAA40, NAA50, NAA60, NAA80, NAAA, NAALAD2, NAALADL1, NAALADL2, NAB1, NAB2, NABP1,
NABP2, NACA, NACAD, NACC1, NACC2, NADK, NADK2, NADSYN1, NAE1, NAF1, NAGA, NAGK, NAGLU, NAGPA, NAGS, NAIF1, NALCN, NALF1, NAMPT, NANOS1, NANOS3, NANP, NANS, NAP1L1, NAP1L3,
NAP1L4, NAP1L5, NAPA, NAPB, NAPEPLD, NAPG, NAPSA, NARF, NARS1, NARS2, NAT1, NAT10, NAT14, NAT2, NAT8, NAT9, NATD1, NAV1, NAV2, NAV3, NAXD, NBAS, NBEA, NBEAL1, NBEAL2,
NBL1, NBN, NBPF1, NBPF11, NBPF12, NBPF3, NBPF9, NBR1, NCALD, NCAM1, NCAM2, NCAN, NCAPD2, NCAPD3, NCAPG, NCAPG2, NCAPH, NCAPH2, NCBP1, NCBP2, NCBP2AS2, NCBP3, NCDN, NCEH1, NCF2,
NCF4, NCK1, NCK2, NCKAP1, NCKAP5, NCKAP5L, NCKIPSD, NCLN, NCMAP, NCOA1, NCOA2, NCOA3, NCOA4, NCOA5, NCOA6, NCOA7, NCOR1, NCOR2, NCR3, NCR3LG1, NCS1, NCSTN, NDC1, NDC80, NDE1,
NDEL1, NDFIP2, NDN, NDOR1, NDP, NDRG1, NDRG2, NDRG3, NDRG4, NDST1, NDST2, NDST3, NDUFA10, NDUFA11, NDUFA12, NDUFA13, NDUFA2, NDUFA3, NDUFA5, NDUFA6, NDUFA7, NDUFA8, NDUFA9, NDUFAB1, NDUFAF1,
NDUFAF2, NDUFAF3, NDUFAF4, NDUFAF5, NDUFAF6, NDUFAF7, NDUFAF8, NDUFB1, NDUFB10, NDUFB11, NDUFB2, NDUFB3, NDUFB4, NDUFB5, NDUFB6, NDUFB7, NDUFB8, NDUFB9, NDUFC1, NDUFC2, NDUFC2-KCTD14, NDUFS1, NDUFS2, NDUFS3, NDUFS4,
NDUFS5, NDUFS6, NDUFS7, NDUFS8, NDUFV1, NDUFV2, NDUFV3, NEB, NEBL, NECAB1, NECAB2, NECAB3, NECAP1, NECAP2, NECTIN1, NECTIN2, NECTIN3, NECTIN4, NEDD1, NEDD4, NEDD4L, NEDD8, NEDD8-MDP1, NEDD9, NEGR1,
NEIL1, NEIL2, NEIL3, NEK1, NEK10, NEK11, NEK2, NEK3, NEK4, NEK5, NEK6, NEK7, NEK8, NEK9, NELFA, NELFB, NELFCD, NELFE, NELL2, NEMF, NEMP1, NEMP2, NENF, NEO1, NES,
NET1, NETO1, NETO2, NEU1, NEU3, NEU4, NEURL1, NEURL2, NEURL3, NEURL4, NEUROD1, NEUROG2, NEXN, NF1, NF2, NFASC, NFAT5, NFATC1, NFATC2, NFATC2IP, NFATC3, NFATC4, NFE2, NFE2L1, NFE2L2,
NFIA, NFIB, NFIC, NFIL3, NFIX, NFKB1, NFKB2, NFKBIA, NFKBIB, NFKBID, NFKBIE, NFKBIL1, NFKBIZ, NFRKB, NFS1, NFU1, NFX1, NFXL1, NFYA, NFYB, NFYC, NGDN, NGEF, NGF, NGFR,
NGLY1, NGRN, NHEJ1, NHERF1, NHERF2, NHLH1, NHLRC1, NHLRC2, NHLRC3, NHP2, NHS, NHSL1, NHSL3, NIBAN1, NIBAN2, NIBAN3, NICN1, NICOL1, NID2, NIF3L1, NIFK, NIN, NINJ2, NINL, NIP7,
NIPA1, NIPA2, NIPAL1, NIPAL2, NIPAL3, NIPAL4, NIPBL, NIPSNAP2, NIPSNAP3A, NIPSNAP3B, NISCH, NIT1, NIT2, NKAIN1, NKAIN4, NKAP, NKAPD1, NKAPL, NKD2, NKIRAS1, NKIRAS2, NKPD1, NKRF, NKTR, NKX2-1,
NKX2-6, NKX2-8, NKX3-1, NKX3-2, NKX6-1, NLE1, NLGN1, NLGN2, NLK, NLN, NLRC5, NLRP1, NLRP10, NLRP11, NLRP12, NLRP14, NLRP4, NLRP8, NLRX1, NMD3, NME1, NME2, NME3, NME4, NME6,
NME7, NME9, NMI, NMNAT1, NMNAT3, NMRAL1, NMRK1, NMRK2, NMT1, NMT2, NMU, NMUR1, NNMT, NNT, NOA1, NOAZFP, NOB1, NOC2L, NOC3L, NOC4L, NOCT, NOD1, NOD2, NOG, NOL10,
NOL11, NOL12, NOL3, NOL4L, NOL6, NOL7, NOL8, NOL9, NOLC1, NOM1, NOMO2, NOMO3, NONO, NOP10, NOP14, NOP16, NOP2, NOP53, NOP56, NOP58, NOP9, NOPCHAP1, NOS1AP, NOS2, NOS3,
NOSIP, NOTCH1, NOTCH4, NOTO, NOTUM, NOVA1, NOX5, NOXA1, NOXO1, NPAS1, NPAS2, NPAS3, NPAS4, NPAT, NPB, NPC1, NPC1L1, NPC2, NPDC1, NPEPL1, NPEPPS, NPFF, NPFFR1, NPHP1, NPHP4,
NPHS1, NPHS2, NPIPB2, NPIPB8, NPL, NPLOC4, NPM1, NPM2, NPM3, NPNT, NPPA, NPPC, NPR1, NPR2, NPR3, NPRL2, NPRL3, NPTN, NPTX1, NPTX2, NPW, NPY, NPY1R, NPY2R, NQO1,
NQO2, NR0B2, NR1D1, NR1D2, NR1H2, NR1H3, NR1H4, NR1I2, NR1I3, NR2C1, NR2C2, NR2C2AP, NR2E1, NR2E3, NR2F1, NR2F2, NR2F6, NR3C1, NR3C2, NR4A1, NR4A2, NR4A3, NR5A1, NR5A2, NR6A1,
NRARP, NRAS, NRBF2, NRBP1, NRCAM, NRDC, NRDE2, NREP, NRF1, NRG1, NRG2, NRG4, NRGN, NRIP1, NRIP3, NRL, NRM, NRN1, NRN1L, NRP1, NRP2, NRROS, NRSN1, NRSN2, NRXN1,
NRXN2, NRXN3, NSA2, NSD1, NSD2, NSD3, NSDHL, NSFL1C, NSG2, NSL1, NSMAF, NSMCE1, NSMCE2, NSMCE3, NSMCE4A, NSMF, NSRP1, NSUN2, NSUN3, NSUN4, NSUN5, NSUN6, NSUN7, NT5C, NT5C1A,
NT5C2, NT5C3A, NT5C3B, NT5DC1, NT5DC2, NT5DC3, NT5DC4, NT5E, NT5M, NTAN1, NTAQ1, NTF3, NTF4, NTHL1, NTM, NTMT1, NTMT2, NTN1, NTN4, NTNG1, NTNG2, NTPCR, NTRK1, NTRK2, NTS,
NTSR1, NUAK1, NUAK2, NUB1, NUBP1, NUBP2, NUBPL, NUCB1, NUCB2, NUCKS1, NUCLEOLIN, NUDC, NUDCD1, NUDCD2, NUDCD3, NUDT1, NUDT12, NUDT13, NUDT14, NUDT15, NUDT16, NUDT16L1, NUDT17, NUDT18, NUDT19,
NUDT2, NUDT21, NUDT22, NUDT3, NUDT4, NUDT4B, NUDT5, NUDT6, NUDT7, NUDT8, NUDT9, NUF2, NUFIP1, NUFIP2, NUMA1, NUMB, NUMBL, NUP107, NUP133, NUP153, NUP155, NUP160, NUP188, NUP205, NUP210,
NUP214, NUP35, NUP37, NUP42, NUP43, NUP50, NUP54, NUP58, NUP62, NUP85, NUP88, NUP93, NUP98, NUPR1, NUS1, NUSAP1, NUTF2, NUTM1, NVL, NWD1, NXF1, NXN, NXNL2, NXPE2, NXPE3,
NXPH1, NXPH3, NXPH4, NXT1, NXT2, NYAP1, OAF, OARD1, OAS1, OAS3, OASL, OAT, OAZ1, OAZ2, OAZ3, OBI1, OBP2B, OBSCN-AS1, OBSL1, OCA2, OCC1, OCEL1, OCIAD1, OCIAD2, OCLN,
OCRL, OCSTAMP, ODAD1, ODAD2, ODAD3, ODAD4, ODAPH, ODC1, ODF1, ODF2, ODF2L, ODR4, OFD1, OGA, OGDH, OGDHL, OGFOD1, OGFOD2, OGFOD3, OGFR, OGFRL1, OGG1, OGT, OIP5, OLA1,
OLAH, OLFM1, OLFM2, OLFM3, OLFML2A, OLFML2B, OLFML3, OLIG2, OLR1, OMA1, OMG, OMP, ONECUT1, ONECUT2, OOEP, OPA1, OPA3, OPALIN, OPLAH, OPN3, OPN5, OPRD1, OPRM1, OPTC, OPTN,
OR10S1, OR13C2, OR13J1, OR2AG2, OR2L5, OR4K17, OR4K5, OR51B5, OR51D1, OR51F2, OR52M1, OR56A1, OR5BS1, OR7G3, OR8B8, OR9A4, ORAI1, ORAI2, ORAI3, ORC1, ORC2, ORC3, ORC4, ORC5, ORC6,
ORM1, ORM2, ORMDL1, ORMDL2, ORMDL3, OS9, OSBP, OSBP2, OSBPL10, OSBPL11, OSBPL1A, OSBPL2, OSBPL3, OSBPL5, OSBPL6, OSBPL7, OSBPL8, OSBPL9, OSCAR, OSCP1, OSER1, OSGEP, OSGEPL1, OSGIN1, OSGIN2,
OSM, OSMR, OSR2, OST4, OSTC, OSTF1, OSTM1, OTC, OTOGL, OTOP2, OTP, OTUB1, OTUB2, OTUD1, OTUD3, OTUD4, OTUD5, OTUD6B, OTUD7A, OTUD7B, OTULIN, OTX1, OVCA2, OVCH1, OVOL1,
OXA1L, OXCT1, OXCT2, OXGR1, OXLD1, OXNAD1, OXR1, OXSM, OXSR1, OXTR, P2RX4, P2RX5, P2RX6, P2RX7, P2RY2, P2RY6, P2RY8, P3H1, P3H2, P3H3, P3H4, P3R3URF, P3R3URF-PIK3R3, P4HA1, P4HA2,
P4HB, P4HTM, PA2G4, PAAF1, PAAT, PABIR1, PABIR2, PABIR3, PABPC1, PABPC1L, PABPC4, PABPN1, PACC1, PACRG, PACRGL, PACS1, PACS2, PACSIN1, PACSIN2, PACSIN3, PADI2, PADI4, PADI6, PAEP, PAF1,
PAFAH1B1, PAFAH1B2, PAFAH1B3, PAFAH2, PAG1, PAGE4, PAGE5, PAGR1, PAH, PAICS, PAIP1, PAIP2, PAIP2B, PAK1, PAK1IP1, PAK3, PAK4, PAK6, PALB2, PALD1, PALLD, PALM, PALM2AKAP2, PALM3, PALMD,
PALS1, PALS2, PAM, PAM16, PAMR1, PAN2, PAN3, PANK1, PANK2, PANK3, PANK4, PANO1, PANX1, PAOX, PAPLN, PAPOLA, PAPOLB, PAPOLG, PAPPA, PAPSS1, PAQR3, PAQR4, PAQR6, PAQR7, PAQR8,
PARD3, PARD3B, PARD6A, PARD6B, PARG, PARK7, PARL, PARM1, PARN, PARP1, PARP10, PARP11, PARP12, PARP14, PARP15, PARP16, PARP2, PARP3, PARP4, PARP6, PARP8, PARP9, PARPBP, PARS2, PARVA,
PARVB, PASD1, PASK, PATJ, PATL1, PATL2, PATZ1, PAWR, PAX5, PAX6, PAX8, PAX9, PAXBP1, PAXIP1, PAXX, PBDC1, PBK, PBLD, PBOV1, PBRM1, PBX1, PBX2, PBX3, PBX4, PBXIP1,
PC, PCBD1, PCBD2, PCBP1, PCBP2, PCBP3, PCBP4, PCCA, PCCB, PCDH1, PCDH10, PCDH17, PCDH18, PCDH19, PCDH7, PCDH8, PCDH9, PCDHA5, PCDHA8, PCDHAC1, PCDHB15, PCDHB3, PCDHGA10, PCDHGA3, PCDHGB6,
PCDHGC3, PCDHGC5, PCED1A, PCED1B, PCF11, PCGF1, PCGF2, PCGF3, PCGF5, PCGF6, PCID2, PCIF1, PCK1, PCK2, PCLAF, PCLO, PCM1, PCMT1, PCMTD1, PCMTD2, PCNA, PCNP, PCNT, PCNX1, PCNX2,
PCNX3, PCNX4, PCOLCE, PCOLCE2, PCP4, PCSK1, PCSK2, PCSK4, PCSK5, PCSK6, PCSK7, PCSK9, PCTP, PCYOX1L, PCYT1A, PCYT2, PDAP1, PDCD10, PDCD11, PDCD1LG2, PDCD2, PDCD2L, PDCD4, PDCD5, PDCD6,
PDCD6IP, PDCD7, PDCL, PDCL2, PDCL3, PDE10A, PDE11A, PDE12, PDE1B, PDE2A, PDE3A, PDE3B, PDE4A, PDE4B, PDE4C, PDE4D, PDE4DIP, PDE5A, PDE6B, PDE6D, PDE6G, PDE7A, PDE7B, PDE8A, PDE8B,
PDE9A, PDF, PDGFA, PDGFB, PDGFC, PDGFD, PDGFRA, PDGFRB, PDHA1, PDHB, PDHX, PDIA3, PDIA4, PDIA5, PDIA6, PDIK1L, PDK1, PDK2, PDK3, PDK4, PDLIM1, PDLIM2, PDLIM3, PDLIM4, PDLIM5,
PDLIM7, PDP1, PDP2, PDPK1, PDPN, PDPR, PDRG1, PDS5A, PDS5B, PDSS1, PDSS2, PDX1, PDXDC1, PDXK, PDXP, PDZD11, PDZD2, PDZD7, PDZD8, PDZD9, PDZK1, PDZK1IP1, PEA15, PEAK1, PEAR1,
PEBP1, PEBP4, PECR, PEDS1, PEDS1-UBE2V1, PEF1, PEG10, PELI1, PELI2, PELI3, PELO, PELP1, PEMT, PENK, PEPD, PER1, PER2, PER3, PERP, PES1, PET100, PET117, PEX1, PEX10, PEX11A,
PEX11B, PEX11G, PEX12, PEX13, PEX14, PEX16, PEX19, PEX2, PEX26, PEX3, PEX39, PEX5, PEX5L, PEX6, PEX7, PFAS, PFDN1, PFDN2, PFDN4, PFDN5, PFDN6, PFKFB1, PFKFB2, PFKFB3, PFKFB4,
PFKL, PFKM, PFKP, PFN1, PFN2, PFN3, PFN4, PGAM1, PGAM4, PGAM5, PGAP1, PGAP2, PGAP3, PGAP4, PGAP6, PGBD1, PGBD2, PGBD3, PGBD4, PGC, PGCKA1, PGD, PGF, PGGT1B, PGK1,
PGLS, PGLYRP2, PGM1, PGM2, PGM2L1, PGM3, PGP, PGPEP1, PGPEP1L, PGR, PGRMC1, PGRMC2, PGS1, PHACTR1, PHACTR2, PHACTR4, PHAF1, PHAX, PHB1, PHB2, PHC1, PHC2, PHC3, PHETA1, PHETA2,
PHF1, PHF10, PHF11, PHF12, PHF13, PHF14, PHF19, PHF2, PHF20, PHF20L1, PHF21A, PHF23, PHF24, PHF3, PHF5A, PHF6, PHF7, PHF8, PHGDH, PHIP, PHKA1, PHKA2, PHKB, PHKG1, PHKG2,
PHLDA1, PHLDA2, PHLDA3, PHLDB1, PHLDB2, PHLPP1, PHLPP2, PHOSPHO1, PHOSPHO2, PHPT1, PHRF1, PHTF1, PHTF2, PHYH, PHYHD1, PHYHIP, PHYKPL, PI16, PI4K2A, PI4K2B, PI4KA, PI4KB, PIANP, PIAS1, PIAS2,
PIAS3, PIAS4, PIBF1, PICALM, PICK1, PID1, PIDD1, PIERCE1, PIERCE2, PIEZO1, PIEZO2, PIF1, PIGA, PIGB, PIGBOS1, PIGC, PIGF, PIGG, PIGH, PIGK, PIGL, PIGM, PIGN, PIGO, PIGP
